Organism: Mus musculus
Source: MSigDB 2026.2.Mm, Mammalian Phenotype Ontology

Members (31):
Ap4e1 Apoe Atp7a Btbd7 Cftr Cngb3 Dcaf8 Fam120c Fat3 Fbn1 Fnip1 Fstl1 Fut8 Hycc1 Itgb6 Kl Ltbp3 Ltbp4 Mfap4 P2ry14 Pald1 Pias1 Plppr5 Prkab1 Rab38
Selenon Sftpa1 Smpd3 Tlr4 Trex1 Tyk2

Gene list: MP_INCREASED_LUNG_COMPLIANCE
increased ability of the lung to distend in response to pressure without disruption, usually expressed as the unit volume of change in the lung per unit of pressure
Exact source: MP:0010895
